# phosphatidylinositol dephosphorylation

Organism: Nakaseomyces glabratus CBS 138
Source: Gene Ontology annotations
Aspect: biological process
Evidence codes: IEA electronic annotation

The process of removing one or more phosphate groups from a phosphatidylinositol.

Genes annotated directly (1):
- CAGL0D02464g: acts upstream of or within, IEA

Identifier: GO:0046856
Synonyms: phosphoinositide dephosphorylation
Parent terms: is a phosphatidylinositol metabolic process; is a phospholipid dephosphorylation
